microRNA set: synapse organization (GO:0050808)
Species: Mus musculus
Database: miEAA, GO Annotations indirect mature

microRNAs (164):
mmu-miR-203-5p, mmu-miR-101a-3p, mmu-let-7a-5p, mmu-miR-1306-5p, mmu-miR-3473c, mmu-miR-3102-5p, mmu-miR-3104-3p, mmu-miR-692, mmu-miR-301b-3p, mmu-miR-425-5p, mmu-miR-466m-3p, mmu-miR-128-3p, mmu-miR-5101, mmu-miR-1187, mmu-miR-7b-5p, mmu-miR-8103, mmu-miR-758-3p, mmu-miR-5119, mmu-miR-3057-5p, mmu-miR-1897-3p, mmu-miR-669c-3p, mmu-miR-882, mmu-miR-669f-3p, mmu-miR-1961, mmu-miR-324-3p,
mmu-miR-98-5p, mmu-miR-34b-5p, mmu-miR-669k-3p, mmu-miR-362-5p, mmu-miR-466o-3p, mmu-miR-466a-5p, mmu-miR-148a-3p, mmu-miR-466l-3p, mmu-miR-680, mmu-miR-30e-5p, mmu-miR-3082-5p, mmu-miR-3113-5p, mmu-miR-106a-5p, mmu-miR-466k, mmu-miR-200b-3p, mmu-miR-706, mmu-miR-466d-3p, mmu-miR-1195, mmu-miR-467g, mmu-let-7c-5p, mmu-miR-344e-3p, mmu-miR-24-3p, mmu-miR-5107-5p, mmu-miR-3572-3p, mmu-miR-218-5p,
mmu-miR-136-5p, mmu-miR-200a-3p, mmu-miR-1199-5p, mmu-miR-181a-5p, mmu-miR-449c-5p, mmu-miR-804, mmu-miR-466b-3p, mmu-miR-3074-5p, mmu-miR-325-3p, mmu-miR-691, mmu-miR-466f-3p, mmu-miR-132-3p, mmu-miR-434-3p, mmu-miR-16-5p, mmu-miR-466d-5p, mmu-miR-185-5p, mmu-miR-466p-3p, mmu-miR-148b-3p, mmu-miR-672-3p, mmu-miR-713, mmu-miR-3097-5p, mmu-miR-449a-5p, mmu-miR-7a-1-3p, mmu-miR-541-5p, mmu-miR-1198-5p,
mmu-miR-20a-5p, mmu-miR-690, mmu-miR-369-3p, mmu-miR-488-3p, mmu-miR-466c-3p, mmu-miR-130a-3p, mmu-miR-3473a, mmu-miR-466a-3p, mmu-let-7i-5p, mmu-miR-377-3p, mmu-miR-1897-5p, mmu-miR-451a, mmu-miR-21a-3p, mmu-miR-297b-3p, mmu-miR-741-3p, mmu-miR-467f, mmu-miR-669i, mmu-miR-34c-5p, mmu-miR-26a-5p, mmu-miR-665-3p, mmu-miR-466h-3p, mmu-miR-298-5p, mmu-miR-653-5p, mmu-miR-466p-5p, mmu-miR-144-3p,
mmu-miR-19b-3p, mmu-miR-669h-3p, mmu-let-7d-5p, mmu-miR-742-3p, mmu-miR-124-3p, mmu-miR-297a-5p, mmu-miR-223-3p, mmu-miR-466e-3p, mmu-miR-335-3p, mmu-miR-15a-5p, mmu-miR-329-3p, mmu-miR-431-5p, mmu-miR-764-5p, mmu-miR-130b-3p, mmu-miR-669e-5p, mmu-miR-466l-5p, mmu-miR-7a-2-3p, mmu-miR-709, mmu-let-7b-5p, mmu-miR-152-3p, mmu-miR-342-3p, mmu-miR-410-3p, mmu-miR-142a-3p, mmu-miR-9-5p, mmu-miR-466e-5p,
mmu-miR-340-5p, mmu-miR-344d-3p, mmu-miR-466q, mmu-miR-149-5p, mmu-miR-3089-5p, mmu-miR-546, mmu-miR-190a-5p, mmu-let-7f-5p, mmu-miR-495-3p, mmu-miR-34a-5p, mmu-miR-3078-5p, mmu-miR-511-3p, mmu-miR-5135, mmu-miR-101b-3p, mmu-miR-139-5p, mmu-miR-449b, mmu-miR-759, mmu-miR-471-3p, mmu-miR-1192, mmu-miR-338-5p, mmu-miR-466i-3p, mmu-miR-466i-5p, mmu-miR-135a-5p, mmu-miR-687, mmu-miR-19a-3p,
mmu-miR-374b-5p, mmu-let-7e-5p, mmu-miR-669b-5p, mmu-miR-343, mmu-miR-301a-3p, mmu-miR-3084-3p, mmu-miR-3065-5p, mmu-miR-362-3p, mmu-miR-17-5p, mmu-miR-669j, mmu-let-7g-5p, mmu-miR-448-3p, mmu-miR-675-3p, mmu-miR-1b-5p
